osa
Drosophila melanogaster, ChIP-Atlas target genes

Method: ChIP-seq peaks within 1 kb of the transcription start site, averaged over public experiments; at most 1,000 genes are listed

Genes ranked by mean peak score (413):
His2B:CG33876, His2B:CG33874, His2B:CG33872, His2A:CG33859, His2A:CG33856, His2A:CG33853, CenG1A, His4:CG33909, His4:CG33905, His4:CG33903, His4:CG33901, His4:CG33889, His4:CG33887, His4:CG33885, His4:CG33883, His4:CG31611, His3:CG33866, His3:CG33863, His3:CG33860, His3:CG33857, His3:CG33854, His3:CG33851, His3:CG33848, His3:CG33845, His3:CG33842,
His3:CG33839, His3:CG33836, His3:CG33833, His3:CG33830, His3:CG33827, His3:CG33824, His3:CG33821, His3:CG33818, His3:CG33815, His3:CG33812, His3:CG33809, His3:CG33806, His3:CG33803, His3:CG31613, ORY, hry, CG13228, CG13227, CG13218, CG7220, stol, armi, CG46463, CG34160, RhoGAP100F,
speck, Obp18a, bun, Svil, CG43861, sick, TM4SF, Swim, fz3, fj, CG43110, His2A:CG33865, His2A:CG33862, His2A:CG33850, His2A:CG33847, His2A:CG33844, His2A:CG33841, His2A:CG33838, His2A:CG33835, His2A:CG33832, Ncc69, CG34161, kek4, CG42762, CG14072,
PAN3, CG32486, His2B:CG33904, His2B:CG33898, His2B:CG33896, His2B:CG33894, His2B:CG33892, His2B:CG33890, His2B:CG33868, His2A:CG33808, CG8539, RalGPS, Snoo, CG7231, His2B:CG33910, His2B:CG33908, His2B:CG33906, His2B:CG33902, His2B:CG33900, His2B:CG33888, His2B:CG33886, His2B:CG33884, His2B:CG33882, His2B:CG33880, His2B:CG33878,
His2B:CG33870, Bx, Btk, Hsp83, CG14965, CG30015, spir, LRR, Eip63E, CG14505, blow, cert, spri, Vha100-2, dlg1, firl, CG3168, Nrt, udd, Cul4, CG11145, pdm3, Mmp1, Orct2, bdg,
LPCAT, Meltrin, Lpin, CG31705, IntS6, Rtel1, caps, Aldh, hdly, Fs, Alp4, osp, CG9164, CG10089, pippin, Sema5c, apt, hemo, CG43210, rho, pirk, CG42363, CG42362, yuri, CG31431,
Thor, Fie, Pits, CG18135, Lmpt, alpha-Est7, CG30016, Ptpmeg, Mnr, Timp, CG9691, CG17746, Tlk, Rala, Hexo2, ttk, spn-E, cib, ND-23, Pfrx, pgc, CG34207, Cyp309a1, Dcr-2, CG10512,
CG13921, Vti1b, CG34347, CG42342, Sur, CG42663, wake, edl, CAH1, Mettl3, KrT95D, IP3K2, CG5810, CG31743, mthl10, Egfr, CG30334, Orp8, CG15611, kay, meso18E, Rpn8, CG31286, CG13917, px,
CG5758, CG13204, LanB1, InR, CG18545, CG6118, CG6701, CG13937, GstD3, GstD2, numb, Paics, Lasp, CG43954, Dok, BNIP3, aus, sgl, ph-d, ftz-f1, Gapdh2, CG6231, Dyro, cv-c, CG43897,
tkv, Nup44A, CG9098, CG46385, ACC, CG4467, chk, Uba1, CG45092, Fas1, chas, Pdp1, galectin, Sf3a1, Irc, wor, usp, unc-5, sdt, CG6785, CG6770, CG4325, Actn, Wdr92, Tango5,
Syx1A, Prestin, CG13868, rost, dec, Pura, Ir7c, GstT4, Nedd4, Chd64, CG12446, p, Inx2, CG8306, CG8036, CG13058, CG13038, mam, fus, esg, Jheh1, mtgo, orion, aop, atos,
drongo, Def, vri, Nrg, CG32687, CG15399, Atet, Vps33B, Fur1, CG9896, rols, pk, Gyg, CG12828, LanB2, MFS3, htl, bnl, Sugb, TpnC25D, CG14034, bbg, Tsp5D, t-Grip84, fray,
CG7694, wnd, pain, Oatp74D, puc, Vrp1, CG32719, ths, pes, Ir48c, spirit, nmo, kibra, Socs36E, Pop4, CG12065, CG5273, brwl, Mocs1, Hr39, CG6310, CG31626, dnt, Lrch, CLIP-190,
CG32813, CG17896, CG17778, Tsp74F, Ten-a, Pde11, Akt, dlt, alpha-Spec, Npc2f, DCP2, Cdc37, Baldspot, fwd, SKIP, CHES-1-like, CG4080, CG11791, CG11353, CG11050, mRNA-cap, CG32599, grh, beta-Man, alphaTub84B,
Tpst, Tailor, Lsd-2, CG46311, CG12576, for, Pdk1, MRP, shot, pyd, bif, Vlet, Hil, CenB1A, CG9945, Pax, CG4496, CG42329, CG11883, cnc, Rm62, MESR6, Abl, sgg, CG3277,
GstE12, Gp150, E(spl)mbeta-HLH, CG9626, CG34325, CG32669, CG32572, Npc2b, Mob2, Bcat, CG1146, Sxl, Rbfox1, LanA, zfh1, ctrip, Gmap, sra, nuf, Bin1, 18w, tara, chinmo, mor, fru,
Hel89B, mfr, Tsp66E, Pgant2, Polr1D, otk2, Saf6, Pex12, CAP, srp, aralar1, Sam-S, SPARC
